Organism: Homo sapiens
Source: miEAA, NPInter precursor

microRNAs (4):
hsa-mir-107 hsa-mir-451a hsa-mir-6838 hsa-mir-216b

microRNA set: LY75
